Organism: Xenopus tropicalis
Source: Gene Ontology annotations
Aspect: biological process
Evidence codes: IEA electronic annotation

Genes annotated directly (1):
- ect2 (epithelial cell transforming 2): acts upstream of or within, IEA

GO term: regulation of cytokinesis, actomyosin contractile ring assembly
Any process that modulates the frequency, rate or extent of cytokinesis, actomyosin contractile ring assembly.
Identifier: GO:2000431
Synonyms: regulation of contractile ring assembly
Parent terms: is a regulation of cytokinetic process; is a regulation of cellular component biogenesis; is a regulation of actomyosin structure organization
Regulates: regulates actomyosin contractile ring assembly
